HP_POST_PARTUM_HEMORRHAGE
Homo sapiens, MSigDB 2026.2.Hs, Human Phenotype Ontology

Post-partum hemorrhage. Significant maternal hemorrhage/blood loss following deilvery of a child. [https://orcid.org/0000-0003-2945-4463]

Exact source: HP:0011891

Members (19):
ANO6, COL3A1, DIAPH1, DTNBP1, F10, F13A1, F13B, F2, F5, F7, F8, GGCX, IKZF5, KIF23, RACGAP1, SERPINE1, TNXB, TPM4, VKORC1
